# ZNF668 human tf ARCHS4 coexpression

Organism: Homo sapiens
Source: Enrichr library ARCHS4 TFs Coexp
Set type: genes whose expression correlates most with the named gene across public RNA-seq samples
Resource: http://amp.pharm.mssm.edu/archs4

Genes (299):
PRAMEF25, OR7E55P, RP11-1023L17.2, RP11-483E23.2, CTD-3236F5.1, CABS1, RP13-254B10.1, GOLGA6L3P, FBXW5, RP11-457D20.2, FNDC8, RP11-554D14.4, TMCO5B, SPATA31D3, TBATA, TMEM191A, ZNF735, TSKS, SORBS3, SPEM1, KIF2B, SPATA31F2P, TTLL8, PPP1R2C, PRAMEF12,
RFPL4A, RP11-294C11.11, DPPA3, TMEM191B, PCSK4, NPIPB7, DUSP21, HOMER2P2, TRIM17, RP11-262H14.5, IQCF4P, RP11-1379J22.7, H1-9P, RP11-823P9.3, DRICH1, OR7E37P, SPACA4, TAS1R1, TEX44, GIGYF2, GTF2IP20, ZSCAN5B, KLF17, ZNF646, CCNE1,
TBC1D3G, IMPDH1, BECN2, CEP164, RNASEH1P2, NPIPB6, KHDC1P1, PRAMEF26, CFAP144P1, SPATA31D4, PRAMEF15, RP11-486O13.5, TRIM75, CTB-134H23.2, GOLGA6L2, PRAMEF5, LMNTD2, RP11-91K8.4, SRRM5, TXNDC2, RP11-244K5.6, PRAMEF9, PRSS37, RP11-578F21.4, CCDC185,
GARIN1B, TNP1, U51561.1, PRAMEF11, GOLGA8O, ZNF513, SLX9, RP11-257K9.8, CALR3, CCDC63, TBC1D26, HNRNPCL2, SPEM2, SPATA31A3, RPL31P59, CPAP, AKAP3, PRAMEF6, RP11-100G15.12, CYP11B1, RP11-88I21.1, ZSWIM9, PRM1, DUXA, ZNF280A,
TSSK2, NOL4L, SPATA12, C2orf78, C1DP2, SPATA32, RP11-104H15.12, CDC42P1, HSF2BP, PRM3, AP2A1, ADRM1, PRAMEF18, STPG3, ZIM3, ELOA2, RP11-396M11.1, OR2H1, SPATA31C2, UCK2, LELP1, RP11-98J23.1, TSSK6, C16orf82, RP11-798K23.3,
TRIM53AP, HOMER2P1, SLC6A10P, BRDT, CCDC196, SLC22A14, C21orf140, GARIN5B, PRAMEF19, ACTL7A, UBQLN3, PRAMEF14, GPATCH3, ACTRT2, SOX15, FAM187B, CLPB, MBD3L2, ZNF723, ZSCAN4, PRM2, RP11-686G8.1, RAB35, CTD-2008P7.6, GOLGA8T,
HNRNPCL4, RP11-404K5.2, HMGB4, CCDC124, GOLGA6B, C10orf62, RP11-848G14.5, C16orf78, PRAMEF22, RP11-432M8.17, SPATA31F1, TPRX1, CTA-246H3.8, HLA-F, AC004987.9, RP11-403F21.4, GARIN2, RP11-632K20.6, ANTXRL, FOXR1, TMEM191C, RP11-526D8.7, RP5-860F19.8, CCDC9, RP11-527L4.9,
TMEM31, FAM209A, UBL4B, CCDC54, TRMT5, RP5-1147A1.1, DNAJC4, GOLGA6C, GAS2L1P2, ANKRD30BP3, ZNF416, TPRX2, MS4A14, SPATA31E1, PRSS30P, FAAP20, CAPZA3, AJM1, C20orf173, RP11-384K6.6, HNRNPCL1, GARIN4, SPATC1, GARIN6, GOLGA6D,
TEKT5, RP11-24M17.5, TARM1, SPANXN2, OXCT2P1, RP5-1174J21.2, MBD3L3, C20orf141, GPR39, RP11-402P6.15, ODF1, BPIFA3, HNRNPCL3, HSFY1P1, DNAJB8, CDK11B, SPATA31C1, SUMO1P1, DPPA3P2, TBC1D3B, CTAGE1, SPATA31A5, SLC6A5, RP11-566K19.5, RAD21L1,
EVX2, OR11K1P, TNP2, ARGFX, CST13P, AKAP4, CTB-25J19.1, ACTL7B, RNF148, LEUTX, TBC1D28, C11orf42, LRRC37A6P, AKNAD1, SPATA31A1, RP11-114H24.2, GARIN3, FAM238B, TSSK1B, BCL2L2-PABPN1, ANKRD13B, GOLGA6L10, CCDC116, SOX30, OR7E101P,
DUXB, AC130709.1, ZNF679, ADAM6, RP11-266L9.3, TBC1D3P1, ATP1B3P1, LRRC37A11P, FBXO39, ZDHHC19, RP11-613H2.1, NOC2LP2, C3orf22, H1-7, SPMIP9, ZNF628, RP3-522P13.2, GOLGA6L7, SEPTIN4, MROH5, ISG20L2, TPD52L3, RNF133, OXCT2, RP11-402G3.5,
PRAMEF8, PRAMEF4, NSUN4, CBY2, SPATA31D5P, SNAI1P1, MED26, GTF2IP12, TPPP2, CCDC188, SPATA3, PRAMEF20, SPPL2C, ZMYND15, RNF151, HGS, PRR30, TRIM42, GTSF1L, PRAMEF17, C10orf120, RP11-727F15.14, LRRC74A, SPATA31D1
